Organism: Mus musculus (genes given as human orthologs)
Source: Harmonizome dataset MPO Gene-Phenotype Associations
Set type: phenotype
Association: gene-phenotype associations from phenotyping studies of knockout mice
Measurement: association by various assays depending on phenotype

Genes (303):
ACAN, ACKR4, ADAM8, ADAMTS5, AIF1, AIRE, ALOX5, ALOX5AP, APCS, APOE, ARID5A, ASH1L, B2M, BATF, BCL2L1, BCL2L11, BHLHE40, BLNK, BMX, BTK, BTLA, C1QA, C1QTNF3, C3, C3AR1,
C4A, CBLB, CCL13, CCR1, CCR2, CCR6, CCR7, CCR8, CD19, CD1D, CD200, CD22, CD247, CD274, CD276, CD28, CD300LF, CD38, CD4, CD40LG, CD44, CD5, CD55, CD69, CD72,
CD74, CD79A, CD86, CDKN1A, CFB, CFP, CIITA, CLEC4D, CLEC4E, CLEC5A, CNTF, CORO1A, CR2, CRH, CSF2, CTLA4, CTSB, CTSS, CTSV, CX3CR1, CXCL10, CXCR2, CYSLTR2, CYTL1, DEF6,
DNASE1, DTX1, DUSP1, DUSP10, DUSP2, E2F1, E2F2, ECM1, ENTPD7, EPHB6, ESR1, F2, F2RL1, FAS, FASLG, FBN1, FCER1G, FCGR1A, FCGR2A, FCGR2B, FCGR3A, FCMR, FCRLB, FFAR2, FOXP3,
FPR2, FYN, GADD45A, GADD45B, GATA1, GHR, GHRH, GHRHR, GPR132, GPSM3, GPX7, HAVCR1, HCST, HLA-DMA, HLA-DQB1, HLA-E, HR, HRH3, ICA1, ICOS, ID3, IFNB1, IFNG, IFNGR1, IFNGR2,
IGHM, IKZF3, IL10RA, IL12RB2, IL13, IL17A, IL17C, IL17F, IL17RC, IL1B, IL1R1, IL1RN, IL2, IL21, IL21R, IL23A, IL23R, IL25, IL27, IL27RA, IL2RB, IL4, IL6, IL6ST, IL9R,
INS, IRAK1, IRF1, ITGAX, JAK1, KIT, KSR1, LAT, LAT2, LCP2, LEPR, LGALS1, LGALS9B, LIG4, LTA, LTB4R, LTB4R2, LTC4S, LYN, MAN2A1, MAP4K1, MAP4K3, MAPK3, MBP, MERTK,
MIR140, MIR210, MMP2, MMP9, MOG, MPG, MPO, MPZ, MR1, MT-ND2, MTA2, MTUS1, MUC19, MYD88, NDST2, NFE2L2, NFIL3, NFKB1, NFKB2, NFKBIA, NFKBIB, NGFR, NINJ1, NLRP10, NLRP3,
NOD2, NOS2, NR3C1, PADI2, PDCD1, PDCD1LG2, PDCD4, PECAM1, PGAP3, PGLYRP1, PGLYRP2, PIK3C2A, PIK3CD, PIK3CG, PKN1, PLA2G4A, PLAU, PLCG2, PLCL2, POLB, PPARG, PRF1, PRKCD, PRKCQ, PSMB11,
PSTPIP2, PTGER4, PTGS1, PTGS2, PTPN22, PTPN6, PTPRC, PTPRN, PTPRZ1, RAG1, RASGRP1, RASGRP4, RASSF5, RC3H1, REL, RFTN1, RNF128, RO60, SCARA5, SCARF1, SELL, SELP, SHCBP1, SIAE, SIGLEC10,
SIRT1, SIT1, SKAP2, SLC5A2, SOCS3, SOD3, SPN, SPP1, STAT4, STAT6, STK17B, SWAP70, SYK, SYT7, SYVN1, TANK, TBC1D10C, TBX21, THBS1, TIGIT, TIMD4, TLR4, TLR5, TLR7, TLR8,
TLR9, TNF, TNFRSF13B, TNFRSF1A, TNFRSF1B, TNFSF10, TNFSF13, TNFSF15, TNFSF4, TNIP1, TPSAB1, TRAF3IP2, TREX1, TRIM21, TSC22D3, TUSC2, TYK2, TYROBP, UNC93B1, USP25, VDR, VTCN1, VWF, WAS, XCL1,
ZAP70, ZC3H12A, ZC3H12D

Gene list: abnormal self tolerance
a defect in the normal lack of response to autologous (self) antigens (Mammalian Phenotype Ontology, MP_0005005)
Link: http://www.informatics.jax.org/searches/Phat.cgi?id=MP:0005005
